Organism: Homo sapiens
Source: miEAA, NPInter mature

microRNAs (1):
hsa-miR-193b-3p

microRNA set: RUVBL1
